Organism: Homo sapiens
Source: miEAA, NPInter precursor

microRNAs (2):
- hsa-mir-421
- hsa-mir-1301

microRNA set: SPECC1L
